Organism: Homo sapiens
Source: Harmonizome dataset ESCAPE Omics Signatures of Genes and Proteins for Stem Cells
Set type: PubMedID
Association: gene-PubMedID associations by PubMedID of publication reporting gene signature
Measurement: association by data aggregation

Positive association (713):
SIPA1L1 LYPD6 AMD1P2 LONRF2 IL34 CLEC11A SPA17 PDGFB CRHBP COL14A1 SOX12 FGR TULP2 PALM2AKAP2 TAGLN3 PRPF19 PTGES HOXC10 PLAC9 TDP1 TAFA4 CMAHP ADAM11 ARHGEF15 KDR
CTXN1 FAM184B DUSP19 CHSY1 P4HA3 SEMA4C PAK3 SOX18 SCT PIP5K1A P3H2 LRG1 SYT5 ZNHIT6 GPRIN1 VSX2 ATP1A4 NSD2 NAIP H3-3B PLCXD1 ID1 WSCD1 GSTA2 ROPN1
MESD GBX1 TNS4 PDK1 CFAP126 CAMK2A IGFBPL1 C6orf141 FAM162B CDAN1 SOX4 MSC ITPR2 CISD3 KRT73 MSLN CALML4 TIMM21 LLGL2 SFTPD SLC28A3 NHERF4 RTL5 LAMC2 SCGB3A1
FBP1 RBP1 CYS1 CST9 TAAR2 HSD17B11 NLGN3 PRTG TH FHL1 MCMDC2 LXN RHPN2 RUNDC3A ANXA9 MGAT4B BSN TMOD4 KLHL30 DAPK2 INSYN2A TOR3A RNF180 BTLA APOB
PRRT1 PRKCG TP63 TDRD5 TAF9B BMPER GRIP2 KCTD16 FBXL7 CACNA2D3 ARNT2 JAKMIP2 KCNS2 APH1B HABP2 SLC6A4 SLC1A3 MYL7 CD46 RESP18 FABP12 GSTT4 CSRNP1 SLITRK5 PNMA8A
NOBOX TUBB2A PPARA TGFBR2 GATD3 CYP4F12 HIP1 TEX26 SOX7 CFAP100 GABRA3 BTN1A1 NOL4L HAL FHL2 HSPA12A SMARCA1 ZFPM2 SULT1C2 RFX4 GSDME IHH KLHL17 TMT1B PAX3
SLC52A3 PCBP4 MBL2 NIPAL1 NLRP14 PRM1 SLC15A2 PLAC8 GALNT16 AOC3 SERPINB6 CAND2 EYA1 DTNA HOXB1 DLX6 TTC39C ZC3HAV1L UBTFL1 LURAP1L MGAT4C PRRT3 ISLR2 LRRIQ4 NAAA
HERC5 C1QTNF1 PROC SLC16A9 ISLR TWIST2 CMTM8 PMP22 TFF3 RNF145 GSTT1 GNGT1 PAK5 KANK4 CORO2A CTSG CBLN1 SOSTDC1 ADAMTS7 FNDC4 MMD2 ARHGEF9 TEX55 SLC35F5 H2BC27P
CDX2 TCEA3 KLB ZP3 CDC42EP5 DLX4 LGALS2 NUP42 IL17B ADAMTS18 TSPAN17 ASCL2 EID1 NMU ITGAM PPP1R9A FGD6 LRRC8B KCNJ3 BIRC2 TRIL ARHGDIG MGAT3 FAM171A1 KTN1
PNMA5 C2CD4A GPR135 KRT35 ARL6IP5 SAMD9L PRR5L SOX17 RASD1 SPO11 RHBDL3 NYX CHRDL2 OAS2 SLC27A2 INSM1 PDZK1 METRN ANP32A RAPGEFL1 ST8SIA4 KLHL23 PTH1R RASSF2 H1-6
DUSP10 BLNK TMEM80 SLC51A HS6ST2 SAA2 SASH3 FLRT1 MOS IRF4 STK32C INHA CA14 PTGS1 SH3TC2 CACNG7 GULP1 LCK ENKUR CACNG8 STON1 OGN CASP1 ARL4C ISX
JAK3 TTPA MIAT LCTL C19orf67 C11orf65 SCUBE2 MID1IP1 UROC1 STAT4 TXN CBLN2 GCM2 JAML VWA1 FZD3 GALNT14 SCUBE3 PRTN3 IFT70A HECTD2 SMIM14 ARFGEF3 IL17RB SCGN
TMEM63C UBE2U PREP CYSRT1 KCNH2 NEUROG3 AFAP1 ZNF3 CRYGC SAAL1 SNED1 HTR5BP LRP5 TXNDC2 RGS11 CXorf65 SLC4A3 GPM6A FGD5 GLI1 ALX3 CLU PRPS2 HDX NAP1L5
BMP8B CTHRC1 ITGA3 PRRX2 EEF1G STX11 ENO3 GLOD5 ALDH1A1 CARMIL1 ROPN1L TMEM45B KLHL7 AMPD3 TCP11X2 CKM ARHGAP6 MAPK8IP2 LATS2 PARD6G CNDP2 NKAIN3 FLG2 ACKR3 DIPK1B
PAPPA CLN6 QRFPR CITED4 MAP2 ERG PIWIL2 TNFSF15 CD2 MALL TRIM38 CCL25 HS3ST3B1 SLCO4C1 ESAM EVA1A REXO2 STEAP3 FAM110D CFH A4GALT MMP25 VSTM5 GBX2 TSPAN14
ASGR2 MUCL3 SLITRK4 CSTA MB21D2 RSAD2 TREML1 CLDN6 OR51I2 PRPH HS3ST1 FRRS1L SRGN GPR119 SHOC2 KRT9 SYTL2 ADORA1 AMMECR1 CLDN1 GRID1 RADX FAM209B UPK3B GALR2
FLJ22184 MEOX1 TMEM44 CALHM6 DAB2 PALLD NTNG1 MEIG1 NAPEPLD CD19 GPM6B NRK GPRC5B CD52 LDLRAD4 RIN3 TMEM130 MGST1 CRYGN ZFP36L2 SOCS4 TGM1 CLCA4 PM20D2 NXF3
DKK3 PDE2A SKOR1 PTCH1 FAM111A DRAM1 AK8 NAPRT STAC SCG5 TMLHE STEAP1 FAM53B CCDC70 CPLX4 PRKAR1B EFEMP1 SCN2B CABP4 HSD11B2 CHST1 OR6P1 ELK3 OR4C11 GBP3
BNIPL APOL6 MYL9 CXCL11 ZCCHC18 RDH8 SPINK1 OR9A2 OCM PLA2G12B TKTL2 TRIM67 PROM1 JAKMIP1 MFAP3L TEAD2 DPY19L1 MBNL3 RASSF4 SYTL4 EFNB1 TPD52L1 TMEM252 CXCL14 DRC1
C3AR1 GNG13 APOC4 WDR86 SPOCK1 DNAI7 CFAP276 CRYBA1 SCN3A CASKIN1 SOX11 GNG10 LOC728763 CEBPD CDK6 GPR83 CFI SPSB4 NXPE3 RAB7B PPP2R2C RNF112 SHE RNF133 STEAP2
PIRT POFUT3 ULBP1 OR1I1 GLIPR2 RNF217 FOXA2 CACNA1G POU5F1 ARHGAP9 CSPG5 SINHCAF SLC13A4 TCF23 CFAP144P1 HMX2 ADIPOQ LRRN4 NPPC ARHGAP28 CNIH2 WNT7A PNOC SLC60A2 SYNPO2L
LTC4S PDGFC SLC39A10 DPP4 TSPYL4 MNDA SERPINH1 NHSL1 NLRC3 ZBTB25 C2orf72 APOD VILL RAI1 XPNPEP2 LRRC8E FOXF2 PROKR1 SH3BGRL KRT19 CCDC160 OPRL1 SLC6A14 TCEAL5 REM2
G0S2 SPIB MKRN2OS AMOT KNG1 KRT6A TGFBI CNTNAP3 CDH17 COL24A1 BOLA1 SORBS2 CITED1 LENG9 IGSF9B CTPS2 CTSC EBF2 FAM131B BMERB1 OXSM SMYD1 CFAP206 TTYH3 SPRED1
ILDR1 CASQ2 KIFC3 FANCD2 SYT13 TNFSF11 DPP6 AP3B2 CUBN TSPAN6 OCLN ACKR4 FLRT3 ABCA13 SH2D4B CYTL1 GABRG1 LGI3 CRABP2 FSD1L CYP2S1 GLIPR1 IRGQ CA12 CDKN1C
HEBP2 ACOD1 LYPD3 SLC30A1 TBX15 RAB31 GRID2IP AARD DLEU7 PSTPIP1 ANKRD34A FAM3D SGK1 TSPAN32 NRGN EGFL6 GIPC2 BAHCC1 CNTNAP2 TNFRSF17 PLAC1 PER2 TADA1 NEUROD1 CLGN
TNFRSF13C FCGR2B GCNT3 TASP1 TLE5 MYO1G BACE2 SIGLEC5 FAM229A HSD17B3 SLC45A2 POU2F3 BIK DNMT3L DOCK11 DNER HAS3 CEACAM1 EN2 RASSF3 VIM RTP4 IFIT2 NFE2L3 CA4
HYPK PCARE ZBTB33 MBOAT2 PTGER2 CNFN SP5 NNMT NOSTRIN KLHL9 QPRT PXDN GDPD2 SKIL PLCB1 TTC39A KIAA1549 KCNC2 CASQ1 GFRA1 XIST KRAS CRIP1 MS4A5 RARRES1
NME5 C16orf89 TMEM100 NQO2 PTGFRN EPHA1 RALY APOC2 SPHKAP KRT84 SPOCK2 GRIFIN KCNC4 RALYL IFFO2 SFMBT2 SLC6A13 LRFN2 SMAD3 FIGN RBFOX1 LRRC27 PCNX2 C1QTNF2 S100G
H2BW2 MST1R CLNK EGLN3 DKK1 RAC3 PLEKHS1 KHSRP FGF18 TFEC ZDHHC22 CIMAP3 RASL10A

Negative association (782):
A2M, AADAC, ABCA1, ABCB1, ABCB11, ABCB5, ABLIM1, ABLIM2, ACOX2, ACOXL, ACP3, ACP5, ACSS3, ACVRL1, ADAM32, ADCY2, ADCY4, ADGRE5, ADGRG2, ADGRG4, ADGRV1, ADH1A, ADRA2A, ADRB1, AFTPH,
AGRP, AHRR, AHSG, AK3, AKAP14, ALDH1A2, ALDH1A3, ALK, ALKAL1, ALOX12B, ALOX12P2, AMHR2, ANK2, ANKRD22, ANKRD35, ANKRD42, ANKRD66, ANXA10, AP3M2, AQP5, ARFGEF2, ARG2, ARHGAP17, ARHGEF28, ARL6IP6,
ARRDC2, ART4, ATF3, ATF5, ATOH1, ATP13A4, ATP1A1, ATP2C2, ATP6V0A4, AZIN2, B3GNT3, BAIAP3, BASP1, BCL11B, BCL2L10, BCOR, BCORL1, BFSP1, BHMT2, BOLL, BRDT, BRIP1, BTG1, BUD13, C17orf67,
C1orf146, C1orf210, C1QTNF5, C22orf15, C3orf62, C3orf80, C4B, C5orf22, C5orf46, C6orf15, CABP2, CABYR, CACNA1H, CACNA1S, CACNA2D1, CACNB2, CAGE1, CALCRL, CALN1, CAMK2N1, CAPN3, CARD14, CAV1, CCDC15, CCDC169,
CCDC28A, CCL19, CCNK, CCR7, CD207, CD22, CD6, CD7, CDC14A, CDC42BPA, CDH13, CDH3, CDK15, CDK5R2, CDKN1A, CDS1, CENPF, CEP350, CHAC1, CHGA, CHGB, CHRNG, CHST7, CHST8, CIDEA,
CLCA3P, CLCNKB, CLDN15, CLDN20, CLMB, CLSPN, CMTM2, CNBD2, COL11A1, COL20A1, COL4A6, COL6A2, COL9A2, COLEC11, COX7A1, COXFA4L2, COXFA4L3, CPA1, CPA5, CPED1, CPLX3, CPXM2, CRB3, CREB3L1, CREB3L3,
CREBRF, CRHR2, CRIM1, CRISPLD2, CRTAC1, CRYGB, CSMD2, CTSD, CTSW, CUL5, CXCL3, CXCL5, CYB5R2, CYP11A1, CYP2U1, CYP7B1, DACH1, DACT1, DAZL, DDAH2, DDIT3, DDX27, DEDD2, DEFA1, DEFA3,
DEFB119, DENND1C, DERL3, DIAPH1, DLEU2, DLGAP1, DLGAP3, DLL1, DLX5, DMGDH, DMRT2, DNAH10, DNAH11, DNAH17, DNAH6, DNAH8, DNAJA4, DNAJB2, DNAJB8, DNAJC6, DNHD1, DNM3OS, DOCK10, DPP7, DPYS,
DPYSL3, DRD3, DSPP, DTD1, DUOX2, DUSP1, DYRK4, EBF1, EBF4, EEF1A1, EEF1B2, EFCAB11, EFCAB8, EFHD1, EGR4, EHD3, EHHADH, ELAVL3, ELF1, ELF4, ELL2, ELOVL6, EPGN, EPHX2, ERV3-1,
ETV3, EXOSC10, F8, FAM217B, FAM221B, FAM241A, FCGBP, FETUB, FEZF1, FGD3, FGF1, FGF4, FGF5, FHAD1, FIGLA, FLT1, FLVCR2, FMNL2, FMO5, FNDC7, FOXD1, FREM3, FRMD3, FSD2, FSTL5,
FUT2, FZD8, G6PC1, GAA, GABARAPL1, GABARAPL2, GABRA1, GABRA2, GABRD, GADD45A, GALNT5, GANC, GAS5, GCA, GDF5, GFOD1, GGT1, GJB1, GJB4, GK5, GLIS3, GLRA2, GLRX, GNA15, GNG7,
GOLGB1, GPR21, GPRC5A, GPRIN2, GPX4, GRB14, GRIA3, GRIK4, GRIN2D, GRIN3B, GRM5, GRN, GUCY1B1, H2BC15, H2BC17, H2BC8, H4C9, HEXA, HHIP, HIGD1A, HMCN2, HOATZ, HOXA11-AS, HOXA7, HOXA9,
HOXB13, HOXB4, HOXC12, HOXC13, HOXC6, HOXC9, HOXD11, HPGD, HRK, HSP90B1, HSPA1B, HSPA2, HSPA8, HSPB8, HTR3A, HUWE1, ID3, ID4, IER5, IHO1, IL17F, IL31, IL6R, IMPACT, INHBA,
INHBE, INKA2, INO80D, INS, IPMK, IRS4, IRX2, IRX3, IRX5, ISL1, ISL2, ITGA7, ITGAV, JAM2, KCNA1, KCNA6, KCNB1, KCND2, KCNG1, KCNH8, KCNJ9, KCNQ4, KCTD12, KIAA0408, KIAA0513,
KIAA1143, KIAA1549L, KIF1A, KIF26A, KIFC1, KIRREL2, KLF15, KLF4, KLHDC7A, KLK5, KPNA4, KRT25, KRT27, KRTAP6-1, LALBA, LAMP2, LAPTM5, LDB2, LDOC1, LETMD1, LGALS3, LGR4, LHX5, LHX9, LIM2,
LIMA1, LIMK2, LMAN1L, LMAN2L, LMX1A, LOC101928991, LOC102723899, LONRF1, LONRF3, LORICRIN, LOX, LOXL4, LRRC15, LRRC2, LRRC75B, LSMEM1, LTB4R, LTBP1, LY6G6D, LY6G6E, LY6G6F, LY75, MACC1, MALAT1, MARVELD3,
MATN4, MDC1, MDGA1, MDH1B, ME1, MELTF, MFSD12, MGAT5B, MGLL, MICALL1, MLH3, MMP11, MMP17, MOCOS, MOCS2, MOSMO, MOV10L1, MPP4, MRC1, MSANTD1, MT-ATP6, MT-CO3, MT-CYB, MUSTN1, MYBPC1,
MYCBPAP, MYEF2, MYH13, MYH8, MYMK, MYO6, MYOC, MYOM1, MYOM2, MYPN, MYRFL, NAT8B, NAV3, NBEA, NBEAL1, NCBP3, NDRG4, NEBL, NEFL, NEIL2, NES, NEU2, NFKBIZ, NKAPD1, NKD1,
NKX2-8, NKX6-3, NME1-NME2, NMNAT3, NOTCH4, NPHS1, NPL, NPTX1, NPTXR, NPVF, NPY, NQO1, NR0B1, NR1I3, NR4A3, NRIP3, NRN1L, NUAK2, NUCKS1, NUDT10, NUDT16, NUPR1, OBSCN, ODAD4, OR10A5,
OR10H3, OR13D1, OR2AG2, OR2L13, OR52A1, OR52R1, OR5M11, OR6B1, OR6N2, OTX1, OTX2, OTX2-AS1, OXR1, P2RY2, PACRG, PADI2, PADI4, PAIP2B, PALMD, PARD3, PAX6, PBXIP1, PCDH15, PCDH17, PCDH8,
PCDHAC1, PCDHB11, PCDHB5, PCSK6, PDE11A, PDE1C, PDE8A, PDGFRB, PDK4, PDRG1, PDZD2, PDZRN3, PDZRN4, PECAM1, PELI2, PHACTR3, PHKG1, PIERCE1, PIGZ, PITX2, PKP1, PLA2G4C, PLA2G4E, PLAGL1, PLAU,
PLCD3, PLEKHG1, PLEKHH1, PLEKHN1, PLK2, PLOD1, PLXDC1, PMFBP1, POLD4, POLN, POLR2A, POU6F2, PPEF2, PPM1E, PPP1R3D, PRAP1, PRDM11, PRDM13, PRDM8, PRG4, PRKCH, PRKG1, PRM3, PROCR, PROK1,
PROK2, PROX1, PRR13, PRSS37, PSMB11, PTCHD1, PTGS2, PTPN18, PTPN20, PTPN7, PTPRD, PTPRK, PTPRN, PTPRT, PTPRZ1, RAB29, RAB30, RABGAP1L, RAPGEF3, RASGRP4, RASSF6, RAX, RBM20, RBM33, RBMY1A1,
RBP7, RBPMS, RGMA, RGS16, RGS20, RGS5, RHBG, RIMBP2, RIT2, RLN1, RNF125, RNF13, RNF135, RNF152, RNF186, RNF222, RPL11, RPL36A, RPS10, RPS17, RPS20, RPS28, RPS9, RPSA, RREB1,
RSPH10B2, RSPO2, RTF1, RTN4RL2, S100A13, S100A7A, S100B, SALL3, SASH1, SCAF1, SCML4, SCN4B, SCNN1G, SCRT2, SELPLG, SEMA4A, SGMS2, SHB, SHCBP1L, SIX1, SLC12A7, SLC12A8, SLC14A2, SLC15A1, SLC16A4,
SLC19A3, SLC22A16, SLC23A3, SLC25A18, SLC25A20, SLC25A31, SLC26A1, SLC26A9, SLC2A3, SLC30A3, SLC35D3, SLC35F4, SLC3A1, SLC43A1, SLC44A1, SLC4A1, SLC5A8, SLC60A1, SLC6A17, SLC6A7, SLC9A2, SLIT2, SLTM, SMCR8, SMG6,
SMPD3, SMPDL3A, SMYD2, SNCA, SNHG6, SNTB1, SOX6, SP2, SPATA45, SPEG, SPEN, SPESP1, SPMIP7, SPMIP9, SPTA1, SPZ1, SRGAP3, SRR, SRRM3, ST14, ST6GALNAC5, ST8SIA5, STAT2, STK4, STOX2,
STPG3, STRN, STX3, STXBP5L, STYXL1, SYCP3, SYN3, SYT10, TAL1, TBX18, TCF15, TCHH, TCP10L3, TCTA, TEAD4, TERB2, TERC, TERF2, TEX11, TGFA, TGM3, THBD, THEM5, THRB, THRSP,
TINF2, TLR2, TLR5, TLX3, TMC3, TMEFF2, TMEM175, TMEM191C, TMEM213, TMEM220, TMEM273, TMEM64, TMPRSS11D, TMPRSS6, TMSB15A, TNC, TNFSF13, TNPO2, TNXB, TOM1, TOMM20L, TP73, TPM2, TPO, TRAK1,
TRAK2, TRARG1, TREX1, TRH, TRIB3, TRIM3, TRIM55, TRIM68, TRNT1, TRPM1, TRPS1, TRPT1, TSHB, TWNK, UBAP1L, UBE2DNL, UGT1A5, UNC13D, UNC45B, UOX, UPF3B, UPP2, USF2, USP15, USP46,
USP53, UTP14C, VAV1, VAX1, VAX2, VLDLR, VPREB3, VSIR, VWA7, WDFY1, WDR62, WDR81, WFDC12, WNT16, WNT3, XAF1, ZAN, ZBTB38, ZBTB40, ZC3H12A, ZFAND2A, ZFHX2, ZIC1, ZIC2, ZIC5,
ZNF207, ZNF560, ZNF565, ZNF691, ZRANB1, ZRANB2, ZSWIM9

Set: mRNA_NR5A2_19796622
Study: PMID:19796622
